Organism: Homo sapiens
Source: GenCC gene-disease validity submissions

Genes (1):
- CFC1 (cryptic, EGF-CFC family member 1): limited (autosomal dominant, Ambry Genetics); strong (autosomal dominant, Labcorp Genetics (formerly Invitae)) PMID:11062482 PMID:17072672

Disease: heterotaxy, visceral, 2, autosomal
Identifier: MONDO:0011546
